Organism: Homo sapiens
Source: Enrichr library Orphanet Augmented 2021
Set type: genes associated with a disease
Resource: http://www.orphadata.org/

Genes (101):
- DPH1 (diphthamide biosynthesis 1)
- TXN2 (thioredoxin 2)
- POLDIP2 (DNA polymerase delta interacting protein 2)
- PATZ1 (POZ/BTB and AT hook containing zinc finger 1)
- TBCD (tubulin folding cofactor D)
- COQ6 (coenzyme Q6, monooxygenase)
- PCYT2 (phosphate cytidylyltransferase 2, ethanolamine)
- GPT (glutamic--pyruvic transaminase)
- NDUFV1 (NADH:ubiquinone oxidoreductase core subunit V1)
- TMEM129 (transmembrane protein 129, E3 ubiquitin ligase)
- ASPSCR1 (ASPSCR1 tether for SLC2A4, UBX domain containing)
- TRPV1 (transient receptor potential cation channel subfamily V member 1)
- ALDH4A1 (aldehyde dehydrogenase 4 family member A1)
- SLC25A29 (solute carrier family 25 member 29)
- SLC33A2 (solute carrier family 33 member 2)
- THTPA (thiamine triphosphatase)
- HADH (hydroxyacyl-CoA dehydrogenase)
- ECHS1 (enoyl-CoA hydratase, short chain 1)
- REPIN1 (replication initiator 1)
- DELE1 (DAP3 binding cell death enhancer 1)
- NIPSNAP1 (nipsnap homolog 1)
- LDHD (lactate dehydrogenase D)
- GRHPR (glyoxylate and hydroxypyruvate reductase)
- TARS2 (threonyl-tRNA synthetase 2, mitochondrial)
- MMAB (metabolism of cobalamin associated B)
- SDHC (succinate dehydrogenase complex subunit C)
- SCRN2 (secernin 2)
- RPAP1 (RNA polymerase II associated protein 1)
- ACADVL (acyl-CoA dehydrogenase very long chain)
- SPATA20 (spermatogenesis associated 20)
- MCCC2 (methylcrotonyl-CoA carboxylase subunit 2)
- PPP2R1A (protein phosphatase 2 scaffold subunit Aalpha)
- CACFD1 (calcium channel flower domain containing 1)
- ECH1 (enoyl-CoA hydratase 1)
- ANGEL1 (angel homolog 1)
- TMEM161A (transmembrane protein 161A)
- MLEC (malectin)
- THEM6 (thioesterase superfamily member 6)
- FAAH (fatty acid amide hydrolase)
- HACL2 (2-hydroxyacyl-CoA lyase 2)
- SLC37A4 (solute carrier family 37 member 4)
- ZBED3 (zinc finger BED-type containing 3)
- SPHK2 (sphingosine kinase 2)
- DNAJC30 (DnaJ heat shock protein family (Hsp40) member C30)
- FAM234A (family with sequence similarity 234 member A)
- VARS2 (valyl-tRNA synthetase 2, mitochondrial)
- WDR6 (WD repeat domain 6)
- MUM1
- PCCB (propionyl-CoA carboxylase subunit beta)
- NUDCD3 (NudC domain containing 3)
- NDUFS2 (NADH:ubiquinone oxidoreductase core subunit S2)
- MTG1 (mitochondrial ribosome associated GTPase 1)
- ADAMTS13 (ADAM metallopeptidase with thrombospondin type 1 motif 13)
- ATP5MC2 (ATP synthase membrane subunit c locus 2)
- ACO2 (aconitase 2)
- CHID1 (chitinase domain containing 1)
- CDK10 (cyclin dependent kinase 10)
- GOT2 (glutamic-oxaloacetic transaminase 2)
- SUOX (sulfite oxidase)
- ZNF444 (zinc finger protein 444)
- POMGNT1 (protein O-linked mannose N-acetylglucosaminyltransferase 1 (beta 1,2-))
- TMEM205 (transmembrane protein 205)
- APEH (acylaminoacyl-peptide hydrolase)
- ECI1 (enoyl-CoA delta isomerase 1)
- ACAD10 (acyl-CoA dehydrogenase family member 10)
- GCDH (glutaryl-CoA dehydrogenase)
- DECR2 (2,4-dienoyl-CoA reductase 2)
- DCXR (dicarbonyl and L-xylulose reductase)
- CIAO3 (cytosolic iron-sulfur assembly component 3)
- FAHD2A (fumarylacetoacetate hydrolase domain containing 2A)
- GCAT (glycine C-acetyltransferase)
- KLC4 (kinesin light chain 4)
- ALDH6A1 (aldehyde dehydrogenase 6 family member A1)
- PMPCA (peptidase, mitochondrial processing subunit alpha)
- PDK2 (pyruvate dehydrogenase kinase 2)
- MPI (mannose phosphate isomerase)
- CNNM3 (cyclin and CBS domain divalent metal cation transport mediator 3)
- BDH1 (3-hydroxybutyrate dehydrogenase 1)
- TKFC (triokinase and FMN cyclase)
- TM7SF2 (transmembrane 7 superfamily member 2)
- PEBP1 (phosphatidylethanolamine binding protein 1)
- POMT1 (protein O-mannosyltransferase 1)
- TBC1D9B (TBC1 domain family member 9B)
- NECAB3 (N-terminal EF-hand calcium binding protein 3)
- ACY1 (aminoacylase 1)
- SLC25A11 (solute carrier family 25 member 11)
- DHTKD1 (dehydrogenase E1 and transketolase domain containing 1)
- NAGLU (N-acetyl-alpha-glucosaminidase)
- INTS11 (integrator complex subunit 11)
- MCRIP2 (MAPK regulated corepressor interacting protein 2)
- SLC25A10 (solute carrier family 25 member 10)
- ACBD4 (acyl-CoA binding domain containing 4)
- QTRT1 (queuine tRNA-ribosyltransferase catalytic subunit 1)
- IVD (isovaleryl-CoA dehydrogenase)
- BCAT2 (branched chain amino acid transaminase 2)
- ACOT2 (acyl-CoA thioesterase 2)
- G6PC3 (glucose-6-phosphatase catalytic subunit 3)
- KIAA0319L (KIAA0319 like)
- STK25 (serine/threonine kinase 25)
- PPP1R16A (protein phosphatase 1 regulatory subunit 16A)
- PTOV1 (PTOV1 extended AT-hook containing adaptor protein)

Gene set: Isovaleric acidemia ORPHA:33
